Gene-disease associations from all sources, text mining included, DisGeNET
Organism: Homo sapiens

Occasional neurofibromas: NF2
Occipital Lobe Epilepsy: KCNT1
Occlusion of artery (disorder): AGXT, SERPINC1, NT5E
Occlusive Mesenteric Arterial Ischemia: F2, F5
Occlusive stroke: MTHFR, MTR, VEGFA, MIR126
Occlusive thrombus: GLB1, VWF
Occult Lung Adenocarcinoma: ROS1, CD274
Occult carcinoma: BRCA1, KRT19
Occupational Malignant Neoplasm: TP53
Occupational cancer of skin: TP53
Occupational irritant contact dermatitis: FLG
Occupational lung disease: NHS
Ochoa syndrome: HPSE2, LRIG2, HPSE, GOT1, CNNM1
Ochronosis: HGD, SMUG1
Ochronosis, hereditary: HGD
Ochronotic arthritis: HGD
Ochronotic arthropathy: HGD
Ocular Headache: CSF3, GNRH1, IFNA2, IL6, OXT
Ocular Larva Migrans: MMP2, MMP9
Ocular albinism with congenital sensorineural deafness: MITF
Ocular axial length: LAMA2, TIMELESS, CMSS1, RSPO1
Ocular discomfort: IFNG, IL4, IL10, NGF
Ocular flutter: SLC6A3, SLC35A2
Ocular hypertension, bilateral: SH3PXD2B
Ocular ischemic syndrome: DPYSL2
Ocular melanosis: PLCB4, BAP1
Ocular muscular dystrophy: POLG, FGF21, TWNK
Ocular sarcoidosis: CFH, HLA-DRB1, HMGB1, PLXNA2, SMUG1
Ocular syphilis: CSF2, IL1A, CXCL8, IL10, CXCL10
Oculoauricular Syndrome: HMX1
Oculoauriculofrontonasal syndrome: ALX3
Oculocutaneous Albinism, Type IV: SLC45A2
Oculocutaneous albinism type 1: TYR, CALR, CANX, HSPA5
Oculocutaneous albinism type 3: TYRP1, TYR
Oculocutaneous albinism type 4: SLC45A2
Oculocutaneous albinism type 6: SLC24A5, MYEF2
Oculodentodigital Dysplasia, Autosomal Recessive: GJA1
Oculomaxillofacial dysostosis: SPECC1L, SPECC1L-ADORA2A
Oculomelic amyoplasia: PIEZO2, ECEL1, FBN2, TNNI2
Oculootodental syndrome: FGF3, FADD
